# HP_HAMARTOMATOUS_POLYPOSIS

Organism: Homo sapiens
Source: MSigDB 2026.2.Hs, Human Phenotype Ontology

Hamartomatous polyposis. Polyp-like protrusions which are histologically hamartomas. These can occur throughout the gastrointestinal tract. Hamartomatous polyps are composed of the normal cellular elements of the gastrointestinal tract, but have a markedly distorted architecture. [https://orcid.org/0009-0006-4530-3154, PMID:17768394]

Members (9):
ALK BMPR1A GREM1 MSH3 PIK3CA PTCH1 PTEN SMAD4 STK11

Exact source: HP:0004390
